GOBP_REGULATION_OF_POLYSACCHARIDE_METABOLIC_PROCESS
Mus musculus, MSigDB 2026.2.Mm, GO biological process

regulation of polysaccharide metabolic process

Exact source: GO:0032881

Members (53):
Mir1a-2, Gfpt1, Phkb, Pomc, Cltc, Phka1, Ppp1cb, Ppp1r3b, Adcy10, Ppp1r3e, Hmgb1, Mtor, Ppp1r3a, Dyrk2, Mir1a-1, Ap2a1, Has2, Ins2, Irs1, Gsk3b, Enpp1, Cd36, Epm2aip1, C1qtnf2, Pth,
Sorbs1, Ptger4, Ppp1r3f, Egf, Tgfb1, Pask, Inpp5k, Pdgfb, Ins1, Gck, Akt2, Phkg2, Adra1b, Ppp1ca, Ppp1r3c, Akt1, Prkag3, Grb10, Ppp1r3d, Nfkb1, Igf2, Insr, Smpd3, Igf1, Ppp1r3g,
Esrrb, Khk, Irs2
